Compound: WAY-629340
Species: Homo sapiens
Database: Probes & Drugs

Targets (10):
- ALDH1A1 (aldehyde dehydrogenase 1 family member A1): biochemical pActivity 4.65
- FFP: biochemical pActivity 4.8
- HPGD (15-hydroxyprostaglandin dehydrogenase): biochemical pActivity 4.7
- HSD17B10 (hydroxysteroid 17-beta dehydrogenase 10): biochemical pActivity 4.6
- KDM4E (lysine demethylase 4E): biochemical pActivity 4.55
- LAP (Laryngeal adductor paralysis): biochemical pActivity 4.3
- MAPT (microtubule associated protein tau): biochemical pActivity 4.6
- POLB (DNA polymerase beta): biochemical pActivity 4.5
- TGR: biochemical pActivity 5.2
- TSHR (thyroid stimulating hormone receptor): biochemical pActivity 4.6
